decreased protein localization to heterochromatin during vegetative growth
Schizosaccharomyces pombe, PomBase single-locus phenotype annotations

A cell phenotype observed in the vegetative growth phase of the life cycle in which the localization of a protein to heterochromatin is decreased.

Identifier: FYPO:0002385
Synonyms: decreased protein localisation to heterochromatin during vegetative growth; reduced protein localization to heterochromatin during vegetative growth
Parent terms: is a abnormal protein localization to heterochromatin during vegetative growth
Child terms with annotated genes: decreased protein localization to subtelomeric heterochromatin during vegetative growth (18); decreased protein localization to heterochromatin at silent mating-type cassette (30); decreased protein localization to heterochromatin island at meiotic gene during vegetative growth (1); decreased protein localization to pericentric heterochromatin (41)

Genes whose perturbation gives this phenotype (2):
- nse3 (Smc5-6 complex non-SMC MAGE family subunit Nse3): nse3-R254E (amino_acid_mutation, Not assayed or wild type, Chromatin immunoprecipitation experiment) PMID:26446992
- smc6 (Smc5-6 complex SMC P-loop ATPase subunit Smc6): smc6-74 (amino_acid_mutation, Not assayed or wild type, Chromatin immunoprecipitation experiment) PMID:26446992

Further genes annotated to more specific terms (61):
mst2, amo1, ssb1, rsc1, swi6, cut3, tas3, mis4, spt16, clr3, cid12, lem2, clr4, tor1, taz1, mot2, stc1, raf1, chp1, lsd1, psc3, shf1, set1, gcn5, pol1,
rdp1, hht2, wis1, pcr1, mit1, rad25, eso1, cul4, SPOM_SPAC4H3.06, dcr1, msc1, mat1-Mc, rbm10, ago1, php5, pob3, psm3, pcf1, lid2, dri1, epe1, ino80, hrr1, arb1, abo1,
caf1, chp2, sgf73, swi2, sir2, dpb3, set2, cbp1, php3, dpb4, rik1
